# FOXA1 (forkhead box A1)

Organism: Homo sapiens
Source: LncTarD

Positively regulated targets (3):
- PCSEAT (prostate cancer expressed EZH2 associated transcript): Prostate cancer, enhancer, cell growth(+);cell migration(+);; PMID 31405024
- PCAT29 (prostate cancer associated transcript 29): Prostate cancer, transcriptional regulation, cell migration(-);cell invasion(-); PMID 25700553
- DRAIC (downregulated RNA in cancer, inhibitor of cell invasion and migration): Prostate cancer, transcriptional regulation, cell migration(-);cell invasion(-); PMID 25700553
